RARG (retinoic acid receptor gamma)
Homo sapiens, TFLink, small-scale evidence

Targets (49):
- ALPP (alkaline phosphatase, placental): inferred by curator [TRED]; PMID 17202159
- AMH (anti-Mullerian hormone): inferred by curator [TRED]; PMID 17202159
- ARR3 (arrestin 3): inferred by curator [TRED]; PMID 17202159
- BCL2 (BCL2 apoptosis regulator): chromatin immunoprecipitation assay, inferred by curator [GTRD, TRED]; PMID 27924024, 17202159
- BGLAP (bone gamma-carboxyglutamate protein): inferred by curator [TRRUST]; PMID 9113387, 29087512
- CCND1 (cyclin D1): chromatin immunoprecipitation assay, inferred by curator [GTRD, TRED]; PMID 27924024, 17202159
- CDH13 (cadherin 13): inferred by curator [TRED]; PMID 17202159
- CETP (cholesteryl ester transfer protein): inferred by curator [TRED]; PMID 17202159
- CRABP2 (cellular retinoic acid binding protein 2): inferred by curator [TRED]; PMID 17202159
- CYP19A1 (cytochrome P450 family 19 subfamily A member 1): chromatin immunoprecipitation assay, inferred by curator [GTRD, TRRUST]; PMID 29087512, 11973645, 27924024
- CYP26A1 (cytochrome P450 family 26 subfamily A member 1): chromatin immunoprecipitation assay, inferred by curator [GTRD, TRED]; PMID 27924024, 17202159
- FBP2 (fructose-bisphosphatase 2): inferred by curator [TRED]; PMID 17202159
- FGFR1 (fibroblast growth factor receptor 1): inferred by curator [TRED]; PMID 17202159
- FOXC1 (forkhead box C1): inferred by curator [IntAct_via_DoRothEA]; PMID 24234451, 25303530
- GREB1 (growth regulating estrogen receptor binding 1): chromatin immunoprecipitation assay, inferred by curator [GTRD, IntAct_via_DoRothEA]; PMID 24234451, 27924024, 25303530
- GSTP1 (glutathione S-transferase pi 1): inferred by curator [TRED]; PMID 17202159
- IBSP (integrin binding sialoprotein): inferred by curator [TRED]; PMID 17202159
- ICAM1 (intercellular adhesion molecule 1): chromatin immunoprecipitation assay, inferred by curator [GTRD, TRED, TRRUST]; PMID 1355009, 17202159, 29087512, 27924024
- IL2 (interleukin 2): inferred by curator [TRED]; PMID 17202159
- INS (insulin): inferred by curator [TRED]; PMID 17202159
- JUN (Jun proto-oncogene, AP-1 transcription factor subunit): inferred by curator [TRED]; PMID 17202159
- KHSRP (KH-type splicing regulatory protein): chromatin immunoprecipitation assay, inferred by curator [GTRD, TRED]; PMID 27924024, 17202159
- KLF5 (KLF transcription factor 5): inferred by curator [TRED]; PMID 17202159
- MAPK1 (mitogen-activated protein kinase 1): inferred by curator [TRED]; PMID 17202159
- MIF (macrophage migration inhibitory factor): inferred by curator [TRED]; PMID 17202159
- MYC (MYC proto-oncogene, bHLH transcription factor): chromatin immunoprecipitation assay, inferred by curator [GTRD, IntAct_via_DoRothEA]; PMID 24234451, 27924024, 25303530
- NCOA1 (nuclear receptor coactivator 1): chromatin immunoprecipitation assay, inferred by curator [GTRD, TRED]; PMID 27924024, 17202159
- NCOA3 (nuclear receptor coactivator 3): chromatin immunoprecipitation assay, inferred by curator [GTRD, TRED]; PMID 27924024, 17202159
- NCOR1 (nuclear receptor corepressor 1): inferred by curator [TRED]; PMID 17202159
- NKX2-1 (NK2 homeobox 1): inferred by curator [TRED]; PMID 17202159
- PLAAT4 (phospholipase A and acyltransferase 4): inferred by curator [TRED]; PMID 17202159
- PNRC1 (proline rich nuclear receptor coactivator 1): inferred by curator [TRED]; PMID 17202159
- POU1F1 (POU class 1 homeobox 1): inferred by curator [TRED]; PMID 17202159
- PTHLH (parathyroid hormone like hormone): inferred by curator [TRED]; PMID 17202159
- RARB (retinoic acid receptor beta): inferred by curator [TRED, TRRUST]; PMID 1310259, 17202159, 29087512
- RPE65 (retinoid isomerohydrolase RPE65): inferred by curator [TRED]; PMID 17202159
- S100A8 (S100 calcium binding protein A8): inferred by curator [TRED]; PMID 17202159
- S100A9 (S100 calcium binding protein A9): inferred by curator [TRED]; PMID 17202159
- SERPINF1 (serpin family F member 1): chromatin immunoprecipitation assay, inferred by curator [GTRD, TRED]; PMID 27924024, 17202159
- SFTPB (surfactant protein B): inferred by curator [TRED]; PMID 17202159
- SLC5A5 (solute carrier family 5 member 5): inferred by curator [TRED]; PMID 17202159
- SMARCA1 (SNF2 related chromatin remodeling ATPase 1): inferred by curator [TRED]; PMID 17202159
- SMARCA2 (SWI/SNF related BAF chromatin remodeling complex subunit ATPase 2): inferred by curator [TRED]; PMID 17202159
- TFF1 (trefoil factor 1): chromatin immunoprecipitation assay, inferred by curator [GTRD, IntAct_via_DoRothEA]; PMID 24234451, 27924024, 25303530
- TG (thyroglobulin): inferred by curator [TRED]; PMID 17202159
- TGM1 (transglutaminase 1): inferred by curator [TRED]; PMID 17202159
- THBD (thrombomodulin): inferred by curator [TRRUST]; PMID 11036068, 29087512
- THPO (thrombopoietin): inferred by curator [TRED]; PMID 17202159
- TPO (thyroid peroxidase): inferred by curator [TRED]; PMID 17202159
